Gene group: Dual-specificity tyrosine-regulated kinase family (DYRK)
Species: Homo sapiens
Database: HGNC gene groups
Description: Dual-specificity tyrosine-regulated kinases (DYRKs) comprise a family of protein kinases within the CMGC group of the eukaryotic kinome. DYRK proteins are defined as dual-specificity protein kinases because they have phosphorylation activity on tyrosine, serine, and threonine residues, although the tyrosine phosphorylation activity is restricted to auto-phosphorylation. References: PMID:21048044.
Identifier: HGNC group 3521
Parent terms: subgroup of CMGC kinase families

Members (5):
DYRK2 DYRK1A DYRK1B DYRK4 DYRK3
